Relations of Homo sapiens MEX3D in MSigDB transcription factor motif sets, through Pathway Commons

MEX3D has its expression controlled by ATF3; GFI1; LEF1; PAX4; SOX9; SP1.